division
Homo sapiens, Harmonizome dataset GeneRIF Biological Term Annotations

Set type: biological term
Association: gene-biological term associations from literature-supported statements describing functions of genes
Measurement: association by literature curation

Genes (225):
CENPA, P2RY2, ESR1, CDC25C, EGF, LIMK1, TNFSF15, ROCK2, CDC73, HGF, ZMPSTE24, PKN2, CDK2, PGR, DNTTIP1, CXCR6, DNAJC3, EFHC1, MFN1, TSC2, ILF3, SMC1A, LETMD1, VPS4A, KIF18B,
ANLN, IL4, POC1B, PPP2R5A, PKN1, NANOG, CDKN1A, CXCL12, GATA3, H3-4, POC1A, PUM2, DDX11, CEP57, CSNK2A1, AKT1, MAEA, MTOR, BLM, SPDYA, KIF2C, STAT5A, SGTA, TJP1, RUNX2,
HSP90AA1, FOXM1, CDC37, GJB2, CCNE1, PAFAH1B1, MITD1, NPM1, MIEF2, SP1, TFAP4, BRAF, KNSTRN, S100B, DDB1, RIOX2, CDKN2A, MRGBP, PLK1, CDC42, CBLL1, TRIM3, AHCTF1, PTPN1, FBXO5,
IST1, CRB3, DNMT1, IL11, CCNG2, CSNK1E, SKP1, HASPIN, MIDEAS, TLE1, CCND1, MAP10, RUNX1T1, U2AF1, CARTPT, DNM1L, ARHGAP35, SLC39A7, SEPTIN9, CDK1, PLK3, PTOV1, TLE4, RASGRF1, CYLD,
CHEK1, MAD1L1, DMD, MFN2, CPAP, BUB1B, ATR, SLBP, MAP2K1, TOP2B, LIN28A, VPS4B, FIS1, CD34, PPP4C, NAT10, MIEF1, ERBB2, TPX2, SVIL, SLAMF1, EIF4E, INCENP, EPB41, CALCA,
MARCHF5, PTGS2, MFF, MIR203A, HECA, CDKN1B, IL21, CBX5, PPP2R2B, SLC16A1, NRAS, CDC7, DIS3L2, SNCAIP, TSC1, EHMT2, CDC14B, MMP9, TERT, ECT2, ANAPC1, MMP2, TACC3, NUMA1, MYH10,
STX4, TNFSF9, IL6ST, KPNB1, STAT1, TP53, PINK1, VTN, CSF2, DLG5, PEX19, EP300, UBE2S, RHOA, ARHGEF10, IGF1, ITGA5, RACGAP1, STARD9, ANXA11, TRPC1, WNK1, NDEL1, CAPG, SUPV3L1,
CDC25A, AURKB, PEX11B, TNFRSF9, CHN1, BRCA2, EGFR, GPSM2, IL6, CDCA8, SMC2, TSPYL2, AURKC, PHF13, MITF, RINT1, BCL2L1, MIR34A, NHEJ1, SPATC1, ELAC2, SPIN1, PFKFB3, MSLN, IQGAP1,
TARDBP, BIRC5, CDK6, PTGFR, OPA1, MYCN, RHOU, LIMK2, HMGA1, E2F1, LEF1, CDC14A, MARK2, CCDC88A, KIF23, CEP162, KIT, PRKCE, COMT, CCNB1, IL2, BTRC, LLGL2, BRCA1, MIR137
